Organism: Homo sapiens
Source: Enrichr library Enrichr Submissions TF-Gene Coocurrence
Set type: genes that most often occur with a transcription factor in gene lists submitted by users
Resource: http://amp.pharm.mssm.edu/Enrichr

Genes (299):
ABCA1, ABHD2, ABLIM1, ACTA2, ACTB, ACTN1, ADD3, AEN, AHNAK, AHR, AKAP12, ALCAM, ANXA1, ANXA2, ANXA5, APP, ARHGEF3, ARID5B, ARL4C, ARRDC3, ASNS, ATF3, ATP1B1, ATP2B4, ATP6V1A,
ATXN1, AURKB, B2M, BASP1, BAX, BBC3, BCAT1, BCL6, BHLHE40, BMPR2, BTG1, BTG2, CA2, CADM1, CALD1, CAMK2N1, CAV1, CCN1, CCN2, CCND1, CCND2, CCNG1, CD44, CD9, CDC42EP3,
CDC50A, CDK6, CDKN1A, CELSR1, CEMIP2, CHEK2, CITED2, CLIC4, COL1A1, COL3A1, COL4A1, COL5A1, COLEC11, CPE, CPEB2, CREBRF, CRIM1, CSTB, CTDSP2, CTSB, CYFIP2, CYP1B1, DAB2, DDIT4, DDR2,
DLC1, DNPEP, DPYSL2, DPYSL3, DRAM1, DST, DUSP1, DUSP4, DUSP5, DUSP6, EDA2R, EFNB2, EGR1, ELOVL6, EMP1, ENC1, EPAS1, EPRS1, ETS1, ETV5, F2R, FABP5, FADS1, FAS, FASN,
FAT1, FBN1, FBXO32, FHL2, FKBP5, FLNB, FN1, FNDC3B, FOS, FSCN1, FSTL1, FTH1, GABARAPL1, GADD45A, GADD45B, GASK1B, GDF15, GJA1, GNS, GPI, GPNMB, GRN, GSN, HECA, HHAT,
HMGCS1, HMOX1, HOOK1, HOOK2, HSPA4L, HSPH1, HTRA1, ID1, ID2, ID3, IDS, IER3, IFITM3, IGF1R, IGF2R, IGFBP3, IGFBP4, IGFBP5, IL6ST, INSIG1, IRS2, ITGAV, ITM2C, ITPR1, JAG1,
JUN, JUNB, KCTD12, KLF4, KLF6, KLF9, KLHL24, LAMC1, LGALS1, LGALS3, LGALS3BP, LIMA1, LPAR1, LPIN1, LPP, LRIG1, LRP1, LRRFIP1, MAP1B, MARCKS, MBNL1, MBNL2, MDM2, MEF2C, MFGE8,
MGLL, MLF2, MRPS12, MRTFA, MSMO1, MT2A, MTHFD2, MYADM, MYC, MYH10, MYH9, MYO5A, MYOF, NCOA3, NDRG1, NFIB, NIBAN1, NRP1, NT5E, NUAK1, ODC1, PALLD, PAM, PCDHB16, PDCD4,
PDPK1, PGM2L1, PHLDA1, PHLDA3, PIK3R1, PKM, PLK2, PLOD2, PLPP3, PMAIP1, PMEPA1, POLR1G, PRG2, PRKACB, PRKCSH, PRNP, PROS1, PRSS23, PSAP, PSAT1, PSD3, PTP4A1, PTP4A3, PXDN, RAB31,
RGS2, RHOB, RND3, RPS27L, RRM2, RRM2B, RTN4, S100A10, S100A6, SAT1, SCARB2, SCD, SDC4, SERPINB8, SERPINE1, SERPINE2, SESN1, SESN2, SESN3, SGK1, SLC20A1, SLC2A1, SLC2A3, SLC38A1, SLC38A2,
SLC7A11, SLC7A5, SMAD3, SMIM29, SORL1, SORT1, SOX4, SPARC, SPP1, SQLE, SQSTM1, STAT1, STOM, SULF2, TAGLN2, TCF4, TENT5A, TFRC, TGFBI, TGFBR2, TGFBR3, THBS1, TIMP1, TIMP2, TIMP3,
TNFRSF10B, TNFRSF12A, TNFRSF21, TNS3, TOB1, TOP2A, TP53INP1, TPM1, TRAF3, TRIB1, TRIM2, TSC22D1, TSPAN13, TTC3, TUBA1A, TUBB2A, TXNIP, UTRN, VCAN, VEGFA, VIM, YPEL2, ZBTB20, ZFP36L1

Set: ZMAT3
